Organism: Homo sapiens
Source: Enrichr library CellMarker 2024
Set type: marker genes of a cell type
Resource: http://bio-bigdata.hrbmu.edu.cn/CellMarker/

Genes (12):
GGT1, EPCAM, HNF1B, SOX9, FXYD2, SCTR, CFTR, SLC4A2, ELF3, LCN2, KRT19, KRT7

Gene list: Cholangiocyte Liver Human
